Gene set: P38A
Species: Homo sapiens
Database: Harmonizome dataset Kinase Library Serine Threonine Kinome Atlas
Description: mitogen-activated protein kinase 14. The protein encoded by this gene is a member of the MAP kinase family. MAP kinases act as an integration point for multiple biochemical signals, and are involved in a wide variety of cellular processes such as proliferation, differentiation, transcription regulation and development. This kinase is activated by various environmental stresses and proinflammatory cytokines. The activation requires its phosphorylation by MAP kinase kinases (MKKs), or its autophosphorylation triggered by the interaction of MAP3K7IP1/TAB1 protein with this kinase. The substrates of this kinase include transcription regulator ATF2, MEF2C, and MAX, cell cycle regulator CDC25B, and tumor suppressor p53, which suggest the roles of this kinase in stress related transcription and cell cycle regulation, as well as in genotoxic stress response. Four alternatively spliced transcript variants of this gene encoding distinct isoforms have been reported. [provided by RefSeq, Jul 2008] (NCBI Entrez Gene Database, 1432)
Set type: kinase
Association: substrate-kinase associations from high-thorughput phosphoproteomics data
Measurement: protein phosphorylation by PSPA

Genes (100):
- MPG (N-methylpurine DNA glycosylase)
- RIPOR1 (RHO family interacting cell polarization regulator 1)
- MICALL1 (MICAL like 1)
- TBX18 (T-box transcription factor 18)
- SOX15 (SRY-box transcription factor 15)
- HUWE1 (HECT, UBA and WWE domain containing E3 ubiquitin protein ligase 1)
- MYRF (myelin regulatory factor)
- SYDE1 (synapse defective Rho GTPase activating protein 1)
- N4BP3 (NEDD4 binding protein 3)
- CHAMP1 (chromosome alignment maintaining phosphoprotein 1)
- ARHGEF1 (Rho guanine nucleotide exchange factor 1)
- CBARP (CACN subunit beta associated regulatory protein)
- TTN (titin)
- ARHGAP30 (Rho GTPase activating protein 30)
- IL2RB (interleukin 2 receptor subunit beta)
- SPEG (striated muscle enriched protein kinase)
- ANKRD11 (ankyrin repeat domain 11)
- HASPIN (histone H3 associated protein kinase)
- DNTTIP2 (deoxynucleotidyltransferase terminal interacting protein 2)
- TSC22D4 (TSC22 domain family member 4)
- HAUS6 (HAUS augmin like complex subunit 6)
- MTHFD1L (methylenetetrahydrofolate dehydrogenase (NADP+ dependent) 1 like)
- KMT2B (lysine methyltransferase 2B)
- MACF1 (microtubule actin crosslinking factor 1)
- KMT2D (lysine methyltransferase 2D)
- POLA1 (DNA polymerase alpha 1, catalytic subunit)
- PIM2 (Pim-2 proto-oncogene, serine/threonine kinase)
- STRN4 (striatin 4)
- HJURP (Holliday junction recognition protein)
- SHROOM3 (shroom family member 3)
- CC2D1A (coiled-coil and C2 domain containing 1A)
- CEP170B (centrosomal protein 170B)
- PRRC2A (proline rich coiled-coil 2A)
- BCL11A (BCL11 transcription factor A)
- PARVB (parvin beta)
- PARVA (parvin alpha)
- SFPQ (splicing factor proline and glutamine rich)
- ORC1 (origin recognition complex subunit 1)
- SLC12A9 (solute carrier family 12 member 9)
- RELL1 (RELT like 1)
- BBC3 (BCL2 binding component 3)
- GBE1 (1,4-alpha-glucan branching enzyme 1)
- TFPT (TCF3 fusion partner)
- INO80B (INO80 complex subunit B)
- COL1A1 (collagen type I alpha 1 chain)
- ARHGAP4 (Rho GTPase activating protein 4)
- HCN2 (hyperpolarization activated cyclic nucleotide gated potassium and sodium channel 2)
- BRSK1 (BR serine/threonine kinase 1)
- FLJ22184
- TGIF1 (TGFB induced factor homeobox 1)
- COL14A1 (collagen type XIV alpha 1 chain)
- ZNF219 (zinc finger protein 219)
- CTTNBP2NL (CTTNBP2 N-terminal like)
- POLR3D (RNA polymerase III subunit D)
- PCNX3 (pecanex 3)
- CNKSR1 (connector enhancer of kinase suppressor of Ras 1)
- SRCAP (Snf2 related CREBBP activator protein)
- CEBPE (CCAAT enhancer binding protein epsilon)
- AHDC1 (AT-hook DNA binding motif containing 1)
- ZC3H13 (zinc finger CCCH-type containing 13)
- GTSE1 (G2 and S-phase expressed 1)
- DRD4 (dopamine receptor D4)
- PHF2 (PHD finger protein 2)
- BCOR (BCL6 corepressor)
- NOTCH3 (notch receptor 3)
- BCL2L11 (BCL2 like 11)
- MTX1 (metaxin 1)
- SCRIB (scribble planar cell polarity protein)
- SUPT5H (SPT5 homolog, DSIF elongation factor subunit)
- NDE1 (nudE neurodevelopment protein 1)
- DOCK5 (dedicator of cytokinesis 5)
- SLC4A2 (solute carrier family 4 member 2)
- ZNF276 (zinc finger protein 276)
- MAP7 (microtubule associated protein 7)
- TRERF1 (transcriptional regulating factor 1)
- CUEDC1 (CUE domain containing 1)
- NELFA (negative elongation factor complex member A)
- ALDH1A1 (aldehyde dehydrogenase 1 family member A1)
- DYRK2 (dual specificity tyrosine phosphorylation regulated kinase 2)
- SHKBP1 (SH3KBP1 binding protein 1)
- PPP4R2 (protein phosphatase 4 regulatory subunit 2)
- DEAF1 (DEAF1 transcription factor)
- CCDC86 (coiled-coil domain containing 86)
- DDX54 (DEAD-box helicase 54)
- KANSL1 (KAT8 regulatory NSL complex subunit 1)
- RASIP1 (Ras interacting protein 1)
- DMWD (DM1 locus, WD repeat containing)
- COL12A1 (collagen type XII alpha 1 chain)
- VPS37D (VPS37D subunit of ESCRT-I)
- SRRM2 (serine/arginine repetitive matrix 2)
- ARHGAP22 (Rho GTPase activating protein 22)
- FLVCR1 (FLVCR choline and heme transporter 1)
- RAI1 (retinoic acid induced 1)
- APPL2 (adaptor protein, phosphotyrosine interacting with PH domain and leucine zipper 2)
- BAG3 (BAG cochaperone 3)
- MMP1 (matrix metallopeptidase 1)
- TNRC18 (trinucleotide repeat containing 18)
- ITPKB (inositol-trisphosphate 3-kinase B)
- ARL6IP6 (ARF like GTPase 6 interacting protein 6)
- FAM110D (family with sequence similarity 110 member D)
